Organism: Drosophila melanogaster
Source: FlyBase gene groups

Members (2):
- Sesn (Sestrin)
- glob1 (globin 1)

Gene group: Unclassified peroxidases (PX-U)
Identifier: FBgg0001038
Parent terms: subgroup of Peroxidases (PX)
